secondary hyperparathyroidism
Rattus norvegicus, Alliance of Genome Resources disease annotations

Abnormally elevated PARATHYROID HORMONE secretion as a response to HYPOCALCEMIA. It is caused by chronic KIDNEY FAILURE or other abnormalities in the controls of bone and mineral metabolism, leading to various BONE DISEASES, such as RENAL OSTEODYSTROPHY.

Identifier: DOID:12466
Synonyms: secondary hyperparathyroidisms
Parent terms: is a hyperparathyroidism
Child terms with annotated genes: secondary hyperparathyroidism of renal origin (1); renal osteodystrophy (1)
Evidence codes: IDA direct assay; IEA electronic annotation; IEP expression pattern; IMP mutant phenotype

Associated genes (9):
- Abcg2 (ATP binding cassette subfamily G member 2): marker, IEP PMID:27988213
- Casr (calcium-sensing receptor): marker via orthology, IEA based on CASR (Hsa) | implicated via orthology, IEA based on CASR (Hsa)
- Eng (endoglin): marker via orthology, IEA based on ENG (Hsa)
- Kl (Klotho): marker, IEP PMID:20631679
- Pin1 (peptidylprolyl cis/trans isomerase, NIMA-interacting 1): implicated, IDA PMID:19770516
- Ptgs2 (prostaglandin-endoperoxide synthase 2): implicated, IMP PMID:21335517 | marker via orthology, IEA based on PTGS2 (Hsa)
- Pth (parathyroid hormone): implicated via orthology, IEA based on PTH (Hsa) | marker, IEP PMID:21335517 | implicated, IDA PMID:23499504
- Tnfrsf11b (TNF receptor superfamily member 11B): marker via orthology, IEA based on TNFRSF11B (Hsa)
- Vdr (vitamin D receptor): marker, IEP PMID:8807569

Further genes annotated to more specific terms (1):
- Ptger2 (prostaglandin E receptor 2)
